Organism: Homo sapiens
Source: ChEA3 tissue library, colon
Content: genes co-expressed with the factor in samples of this tissue

Co-expressed genes (300):
EGFEM1P, ANKS1B, INSYN1, TMPRSS11BNL, IZUMO2, HMGB1P8, DDX25, CATIP, AC010287.1, RP11-551L14.4, KB-1980E6.2, RP11-229P13.2, DYNC1I1, SANBR, RP11-382D8.5, PABIR3, MAP9, FRG1FP, CABYR, RP11-231P20.6, TREM2, MRPS17P1, MRO, FMO9P, FAM178B,
CLUL1, RP11-339B9.1, SLFN12, RP11-51L5.5, RP11-680E19.1, RIMKLBP1, ANKDD1A, ZNF880, DDO, FBXO47, CTD-3035D6.1, CFAP91, EIF1P3, ABHD1, RP11-108F13.2, CYP2A7, HSD17B13, SGSM1, HDIP1, MISO1, FITM2, TMEM233, CSTL1, PRR23C, SLC30A2,
TPO, EIF5AP2, ZFPM2, GDPD1, POPDC1, WNT9B, CEP19, LRRC2, PCDHA6, DBP, FBXL2, MINAR2, EML1, TMEM267, TAF8, NANOS3, CFAP184, HOXD12, IFT81, DZIP1, CEP126, PLA2G5, BNIPL, GDNF, RP11-542C16.2,
CDH18, NOX4, NOTO, RAB3IP, AC098614.2, ANKRD34A, SEMA3E, NAP1L1P1, SUGT1P2, PPP1R14A, OR4A7P, CERS5, RPSAP36, SLC25A27, SLC25A16, AOC4P, GEMIN2P1, RP11-876F14.2, EN1, TTLL11, RPH3A, ZNF347, UNC79, MTND4P30, ZNF483,
ACKR2, FOXL2NB, TSPAN10, ZNF227, ZNF225, MTND3P7, MYOT, ZNF583, AF254982.2, PRELID3A, KB-226F1.4, TCEANC2, OR4N4, MTND2P25, RP11-111M22.2, RP11-463J7.3, KRTAP22-1, RP11-61K20.1, RP11-463J7.1, RP11-483E23.9, RP11-758B24.1, ELOCP9, RP11-439I14.3, LIX1L, DLX3,
CH17-385C13.2, PSMG4, RP11-266I3.7, MILR1, PHYHD1, KCTD19, RP11-105L10.1, GRAMD4P4, MAP1LC3C, ZNF208, MTND4P3, MIGA1, SLC25A1P2, TNNI1, AC097499.2, AC006390.4, TPCN2, RP11-107P7.2, ZFP37, RP11-303G3.10, RP11-529A4.10, PKIG, RP11-810F22.1, DDHD2, CLPTM1LP1,
RP11-782E2.2, RP11-561G1.3, GXYLT1P1, DUSP19, GS1-69O6.1, SKIC3, AQP7P4, RP1-197J16.2, RP11-481K16.2, MTHFD2P2, RP11-118G23.4, RNF115, AC009161.1, CTA-415G2.2, RP11-93B21.1, RP1-73A14.2, RP11-478L17.1, RP11-586K12.5, CTD-2537L20.1, RP3-433G13.1, CTD-2197M16.1, RP11-474L11.3, CTC-575C13.3, TSPY4, RP4-724P12.2,
OR4A48P, RP11-97F8.1, RP11-406A20.5, TSPY23P, RPL37P21, RP11-536P16.8, RP11-598F17.2, RP3-380C13.2, FBXL9P, RP11-338N12.1, RP11-435I10.6, RP11-1437A8.7, RP11-23E10.7, OR5J7P, FAM90A21P, RP11-359P18.5, RP11-163I18.2, HNRNPDLP3, CLUHP2, RCC2P2, RP11-281H11.2, RP11-441G8.1, TRIM60P5Y, RP11-339A11.3, TRMT112P5,
AC006335.10, RP3-377O6.2, AC139712.1, CTA-21C21.1, RP11-241N4.2, AC092628.3, GS1-115M3.4, RP13-177J6.1, RP13-177J6.2, TAAR7P, RP11-407A16.8, AC007274.2, LINC03052, RBMY3AP, RP11-473E1.1, CYP2C60P, AC079907.1, RP11-42I10.3, USP9YP6, RP6-166C19.22, CTC-258N23.3, GU182354.5, H2ACP1, RP13-146A14.1, RP4-655L22.5,
AC137527.2, TSPY14P, AB019438.66, AC004866.1, AC005042.1, AC005176.1, AC005176.3, AC006133.3, AC006499.9, AC007274.5, AC007322.5, AC008622.1, AC008641.1, AC009121.1, AC010154.2, AC010518.3, AC011380.1, AC012363.1, AC015818.6, AC016734.1, AC018902.1, AC022210.1, AC023274.4, AC026449.1, AC055866.1,
AC063956.1, AC063956.2, AC069157.1, AC069499.1, AC073130.2, AC097463.2, AC098784.1, AC104581.1, AC105009.1, AC137675.1, AF196972.10, AL049872.1, AL135842.1, AL138751.1, AL158839.1, AL162426.1, AL356135.1, AP000350.8, AP001888.1, BTG4P1, CDY12P, CDY13P, CDY15P, CDY8P, CH17-184J24.2,
CH17-184J24.3, CH17-184J24.4, CH17-184J24.5, CH17-220P3.1, CH17-220P3.2, CH17-220P3.3, CH17-223I5.7, CR759815.1, CR847794.1, CT476828.1, CT476828.10, CT476828.12, CT476828.13, CT476828.14, CT476828.15, CT476828.16, CT476828.17, CT476828.18, CT476828.19, CT476828.2, CT476828.23, CT476828.24, CT476828.25, CT476828.3, CT476828.4

Transcription factor: ZNF461 (zinc finger protein 461)
